Organism: Nakaseomyces glabratus CBS 138
Source: Gene Ontology annotations
Aspect: biological process
Evidence codes: IEA electronic annotation

Genes annotated directly (2):
- CAGL0K06061g: acts upstream of or within, IEA
- CAGL0L04510g: acts upstream of or within, IEA

GO term: ribosomal small subunit assembly
The aggregation, arrangement and bonding together of constituent RNAs and proteins to form the small ribosomal subunit.
Identifier: GO:0000028
Parent terms: is a protein-RNA complex assembly; part of ribosome assembly; part of ribosomal small subunit biogenesis
